NONMMUG013225
Mus musculus, miEAA, NPInter mature

microRNAs (5):
mmu-miR-876-5p, mmu-miR-19b-3p, mmu-miR-19a-3p, mmu-miR-1298-5p, mmu-miR-452-3p
